microRNA set: CTD-2561J22.5
Species: Homo sapiens
Database: miEAA, NPInter precursor

microRNAs (1):
hsa-mir-137
